# tumorpromoting

Organism: Homo sapiens
Source: Harmonizome dataset GeneRIF Biological Term Annotations
Set type: biological term
Association: gene-biological term associations from literature-supported statements describing functions of genes
Measurement: association by literature curation

Genes (80):
CCN1, NOS2, SERPINB5, PRL, SHH, AJUBA, CDKN2A, MIR106B, FAS, HES6, MIR27B, SMAD3, HOTAIR, PTK2B, IL10, ID1, MIF, CCND1, CAVIN1, ERBB4, C1QTNF4, IRF5, GDF1, KCTD11, CAV1,
ITGB1, DUSP6, HSF1, NFKB1, SNAI2, EFNB2, SHC1, HRAS, S100A4, CCL5, CRYBG1, SMAD4, MERTK, ECD, MUC1, SKP2, AR, CDC42, PDE4D, LEP, PPARD, NUAK2, IL17A, PIN1, CXCR4,
TNFRSF1B, KRAS, ERBB2, IL1R1, ATG5, STAT3, TP53, BRAF, TGFB1, TRA2A, MAPK3, CXCL12, CDK8, FPR1, PTX3, BAIAP2, CDX2, CCL2, TNF, TNFRSF1A, TLR5, PRDM1, SMAD2, A4GNT, HGF,
FFAR4, HSP90AA1, MEN1, MRTFA, CHUK
